spermatogenic failure 13
Drosophila melanogaster, Alliance of Genome Resources disease annotations

A spermatogenic failure that is characterized by autosomal recessive inheritance of azoospermia or oligozoospermia that has material basis in mutation in the TAF4B gene on chromosome 18q11.

Identifier: DOID:0070182
Synonyms: SPGF13; TAF4B-RELATED CONDITION
Parent terms: is a autosomal recessive disease; is a spermatogenic failure
Evidence codes: IEA electronic annotation

Associated genes (1):
- Taf4 (TBP-associated factor 4): implicated via orthology, IEA based on TAF4B (Hsa)
